Set: PMC7898758-40168 2020 994 MOESM4 ESM.xls-STAT1 Target genes-Gene STAT1
Species: Homo sapiens
Database: Enrichr library Rummagene transcription factors
Study: PMC7898758
Set type: gene sets mined from supplementary tables of open-access papers
Resource: https://rummagene.com/

Genes (145):
ABCA7 ABTB3 ADAM15 ADAMTS12 AFAP1 ANKRD31 AOAH APBB2 ARL15 ATG2B BCAS3 BRIX1 CBFA2T3 CCL2 CCT6B CD28 CFAP77 CHAF1A CLPB CNKSR3 COL14A1 COL3A1 COL4A3 CPT1A CYB5A
DAB2IP DBNDD2 DCAF7 DHX36 DNAJB12 DPY19L1 DSCC1 DYTN EHHADH ENPP2 ERH FNDC8 FRMPD4 FUCA2 GALE GMNN GPAM GPC6 GPR45 GRHL2 GTF2I HEY1 HPS5 HRH2 HTR2A
IL7R ILRUN IPO7 ITGAM ITPK1 KAT2B KCNK3 KCNK7 LDHC LEMD1 LMBRD2 LMO1 MAML3 MCM3 MINDY1 MMEL1 MORN1 MOSPD1 MPPED1 MRPS23 MSI2 NAALAD2 NADK2 NAP1L4 NEMP2
NFE2L2 NOL11 NRCAM NUDT13 NXF1 OMA1 OXR1 P4HA1 PABPN1L PACC1 PACS1 PADI2 PAX3 PHAX PI4K2B PLCB1 PLCB4 PLPPR1 POLR2G POU2AF3 PRDM4 PRR16 PTPRN2 RAI14 RALGPS1
RASA1 RBMS3 RBP2 RCAN2 RCC1L REV1 REXO2 RIC3 RNF121 RRM1 SEL1L3 SGCD SHISA9 SKP2 SLC22A15 SLC39A9 SLC7A11 SNTB1 STARD3NL STK33 STMN2 STUM SUSD6 TAOK3 TBC1D19
TEAD1 TECTB TGFBR3 TMEM161B TMEM38B TMEM41B TNFSF13B UBR5 UCHL5 USP8 VCL VPS37A XPO6 YTHDF2 ZCCHC4 ZDHHC13 ZFYVE16 ZNF606 ZNFX1 ZW10
